# Z1.aa

Organism: Caenorhabditis elegans
Source: WormBase anatomy annotations

cell, anterior descendent of Z1.a.

Genes expressed here (3):
- cki-1 (Cyclin-dependent kinase inhibitor 1): WBPaper00029347
- cye-1 (G1/S-specific cyclin-E): WBPaper00029347
- sys-1 (Beta-catenin homolog sys-1): WBPaper00029120

Identifier: WBbt:0007026
Parent terms: is a post-embryonic cell
